Gene list: Erythrocyte
Species: Homo sapiens
Database: Enrichr library Jensen TISSUES
Set type: genes or proteins expressed in a tissue or cell type
Resource: http://tissues.jensenlab.org/

Genes (25):
- PUDP (pseudouridine 5'-phosphatase)
- CD47 (CD47 molecule)
- ALDH1A1 (aldehyde dehydrogenase 1 family member A1)
- DPP3 (dipeptidyl peptidase 3)
- CYB5R3 (cytochrome b5 reductase 3)
- ATP2B4 (ATPase plasma membrane Ca2+ transporting 4)
- CD58 (CD58 molecule)
- CYB5A (cytochrome b5 type A)
- BLVRB (biliverdin reductase B)
- GATA1 (GATA binding protein 1)
- CTSE (cathepsin E)
- PGK1 (phosphoglycerate kinase 1)
- ATP2B1 (ATPase plasma membrane Ca2+ transporting 1)
- STOM (stomatin)
- BMI1 (BMI1 proto-oncogene, polycomb ring finger)
- PCMT1 (protein-L-isoaspartate (D-aspartate) O-methyltransferase)
- SKP1 (S-phase kinase associated protein 1)
- GSR (glutathione-disulfide reductase)
- CAT (catalase)
- GLO1 (glyoxalase I)
- LANCL1 (LanC like glutathione S-transferase 1)
- GFUS (GDP-L-fucose synthase)
- ACHE (acetylcholinesterase (Yt blood group))
- PRDX6 (peroxiredoxin 6)
- PRDX2 (peroxiredoxin 2)
